Memory CD8+ T cells, Immune_plus
Homo sapiens, ScType database

Tissue: Immune_plus

Expressed markers (33):
- TRAC (T cell receptor alpha constant)
- CD3G (CD3 gamma subunit of T-cell receptor complex)
- IL7R (interleukin 7 receptor)
- CD6 (CD6 molecule)
- CD3E (CD3 epsilon subunit of T-cell receptor complex)
- TNFRSF8 (TNF receptor superfamily member 8)
- CD247 (CD247 molecule)
- CD45RA
- CD8B (CD8 subunit beta)
- CCR7 (C-C motif chemokine receptor 7)
- SHISA5 (shisa family member 5)
- DAPL1 (death associated protein like 1)
- CD2 (CD2 molecule)
- CD8A (CD8 subunit alpha)
- ITGAM (integrin subunit alpha M)
- CD52 (CD52 molecule)
- LTB (lymphotoxin beta)
- PTPRC (protein tyrosine phosphatase receptor type C)
- CD45RO
- CTLA4 (cytotoxic T-lymphocyte associated protein 4)
- THY1 (Thy-1 cell surface antigen)
- IL2RA (interleukin 2 receptor subunit alpha)
- CCR6 (C-C motif chemokine receptor 6)
- FOXP3 (forkhead box P3)
- LCK (LCK proto-oncogene, Src family tyrosine kinase)
- S100A4 (S100 calcium binding protein A4)
- GNLY (granulysin)
- TRBC2 (T cell receptor beta constant 2)
- CD27 (CD27 molecule)
- CD3D (CD3 delta subunit of T-cell receptor complex)
- GZMB (granzyme B)
- SELL (selectin L)
- CD25
